# adducts

Organism: Homo sapiens
Source: Harmonizome dataset GeneRIF Biological Term Annotations
Set type: biological term
Association: gene-biological term associations from literature-supported statements describing functions of genes
Measurement: association by literature curation

Genes (60):
ALDH3A1, APC, APEX1, AS3MT, ATOX1, ATP7A, BRCA1, CAPN1, CFH, COX17, CYP1A1, CYP1A2, CYP1B1, CYP2C9, CYP2E1, CYP3A4, CYP3A5, ERCC1, ERCC2, ERCC6, FANCD2, FAS, FASLG, GSTA4, GSTM1,
GSTT1, HMGCL, INS, JAK1, MGMT, MMP3, MPG, MSH6, MTHFR, NAT2, NEIL1, NFKB1, NQO1, OGG1, PARP1, PLG, POLG, POLH, POLI, POLK, POLQ, RASSF1, RDM1, REV1, RPA1,
SIRT1, STAT3, TDP1, TOP1, TP53, TTR, UNG, WRN, XPA, XRCC1
